atp2c1
Homo sapiens, Harmonizome dataset GeneRIF Biological Term Annotations

ATPase, Ca++ transporting, type 2C, member 1. The protein encoded by this gene belongs to the family of P-type cation transport ATPases. This magnesium-dependent enzyme catalyzes the hydrolysis of ATP coupled with the transport of calcium ions. Defects in this gene cause Hailey-Hailey disease, an autosomal dominant disorder. Alternatively spliced transcript variants encoding different isoforms have been identified. [provided by RefSeq, Aug 2011] (NCBI Entrez Gene Database, 27032)

Set type: biological term
Association: gene-biological term associations from literature-supported statements describing functions of genes
Measurement: association by literature curation

Genes (4):
ATP2C1, DTX3L, SP1, YY1
